Organism: Macaca mulatta
Source: Gene Ontology annotations
Aspect: biological process
Evidence codes: IBA biological aspect of ancestor; IEA electronic annotation

Genes annotated directly (2):
- BNC1 (basonuclin zinc finger protein 1): involved in, IBA; IEA
- PRR7 (proline rich 7, synaptic): involved in, IEA

Further genes annotated to more specific terms (31):
- ATF4
- CARM1 (coactivator associated arginine methyltransferase 1)
- CREBBP (CREB binding protein)
- DDX11 (DEAD/H-box helicase 11)
- DHX33 (DEAH-box helicase 33)
- EIF2AK3 (eukaryotic translation initiation factor 2 alpha kinase 3)
- ERBB2 (erb-b2 receptor tyrosine kinase 2)
- FLNA (filamin A)
- HEATR1 (HEAT repeat containing 1)
- IPPK (inositol-pentakisphosphate 2-kinase)
- LYAR (Ly1 antibody reactive)
- MACROH2A1 (macroH2A.1 histone)
- MACROH2A2 (macroH2A.2 histone)
- MAF1
- MARS1 (methionyl-tRNA synthetase 1)
- MTOR (mechanistic target of rapamycin kinase)
- NOL11 (nucleolar protein 11)
- NOP53 (NOP53 ribosome biogenesis factor)
- NUCLEOLIN (nucleolin multifunctional protein)
- PHF8 (PHD finger protein 8)
- PIH1D1 (PIH1 domain containing 1)
- PWP1 (PWP1 homolog, endonuclein)
- RASL11A (RAS like family 11 member A)
- SIRT7 (sirtuin 7)
- SMARCA4 (SWI/SNF related, matrix associated, actin dependent regulator of chromatin, subfamily a, member 4)
- SMARCA5 (SWI/SNF related, matrix associated, actin dependent regulator of chromatin, subfamily a, member 5)
- SMARCB1 (SWI/SNF related, matrix associated, actin dependent regulator of chromatin, subfamily b, member 1)
- UBTF
- UTP15 (UTP15 small subunit processome component)
- WDR43 (WD repeat domain 43)
- WDR75 (WD repeat domain 75)

GO term: regulation of transcription by RNA polymerase I
Any process that modulates the frequency, rate or extent of transcription mediated by RNA polymerase I.
Identifier: GO:0006356
Synonyms: regulation of transcription from Pol I promoter; regulation of transcription from RNA polymerase I promoter
Parent terms: is a regulation of DNA-templated transcription
Regulates: regulates transcription by RNA polymerase I
Child terms with annotated genes: negative regulation of transcription by RNA polymerase I (7); positive regulation of transcription by RNA polymerase I (25); regulation of transcription of nucleolar large rRNA by RNA polymerase I (15)
